GO term: clathrin-dependent synaptic vesicle endocytosis
Species: Rattus norvegicus
Database: Gene Ontology annotations
Description: Clathrin-dependent endocytosis of presynaptic membrane regions comprising synaptic vesicles' membrane constituents. This is a relatively slow process occurring in the range of tens of seconds.
Identifier: GO:0150007
Parent terms: is a intracellular transport; is a synaptic vesicle endocytosis; is a clathrin-dependent endocytosis; is a vesicle-mediated transport in synapse; part of synaptic vesicle recycling via endosome
Aspect: biological process
Evidence codes: IBA biological aspect of ancestor

Genes annotated directly (1):
- Itsn1 (intersectin 1): involved in, IBA
